Glucagon (GCG)
Therapeutic Target Database, clinical trial target

Gene: GCG
Synonyms: GRPP; GLP2; GLP1; GLP-1
Class: Glucagon
Function: Glucagon plays a key role in glucose metabolism and homeostasis. Regulates blood glucose by increasing gluconeogenesis and decreasing glycolysis. A counterregulatory hormone of insulin, raises plasma glucose levels in response to insulin-induced hypoglycemia. Plays an important role in initiating and maintaining hyperglycemic conditions in diabetes.

Drugs by highest clinical status
Phase 2: JNJ-64565111 (agonist); MEDI0382 (agonist); PT320; PB-1023 (agonist); MK-8521 (co-agonist)
Phase 1: SAR425899 (agonist); ZP2929 (agonist)
